C-terminal protein lipidation (GO:0006501)
Rattus norvegicus, miEAA, GO Annotations indirect mature

microRNAs (1):
- rno-miR-152-3p
